metachondromatosis
Rattus norvegicus, Rat Genome Database disease ontology annotations

An osteochondrodysplasia characterized by the presence of both multiple multiple enchondromas and exostoses that has material basis in heterozygous mutation in the PTPN11 gene on chromosome 12q24.13.

Identifier: DOID:0111512
Synonyms: METCDS
Parent terms: is a hereditary multiple exostoses; is a Bone Neoplasms
Evidence codes: ISO sequence orthology

Genes annotated directly (1):
- Ptpn11 (protein tyrosine phosphatase, non-receptor type 11): ISO from CTD; ISO from OMIM; ISO from ClinVar PMID:11704759; 1 more
